Set: PMC10253263__F6
Species: Homo sapiens
Database: Harmonizome dataset PFOCR Pathway Figure Associations 2024
Description: Signaling pathway of PNPLA3-I148M-induced activation of LX-2 cells (Pathway Figure Optical Character Recognition, )
Study: PMC10253263
Link: https://pfocr.wikipathways.org/figures/PMC10253263__F6.html
Set type: pathway
Association: protein-pathway associations extracted from figures in published literature
Measurement: association by literature curation

Genes (8):
- PNPLA3 (patatin like domain 3, 1-acylglycerol-3-phosphate O-acyltransferase)
- COL3A1 (collagen type III alpha 1 chain)
- MMP2 (matrix metallopeptidase 2)
- SOD1 (superoxide dismutase 1)
- TIMP2 (TIMP metallopeptidase inhibitor 2)
- ABCG1 (ATP binding cassette subfamily G member 1)
- TIMP1 (TIMP metallopeptidase inhibitor 1)
- MFN2 (mitofusin 2)
